Organism: Drosophila melanogaster
Source: Alliance of Genome Resources curated wild-type expression

Genes expressed here (4):
- cindr (CIN85 and CD2AP related): (adult stage, in situ reporter)
- Dh44-R1 (Diuretic hormone 44 receptor 1): (adult stage, in situ reporter)
- Gfrl (Glial cell line-derived neurotrophic family receptor-like): (adult stage, in situ reporter)
- Pits (Protein interacting with Ttk69 and Sin3A): (adult stage, in situ reporter)

Further genes annotated to more specific terms (1):
- Tlk (Tousled-like kinase)

Structure: posterior ventrolateral protocerebrum
A glomerular, bilaterally paired synaptic neuropil domain lying in front of the posterior lateral protocerebrum (PLP), and above the wedge. The great commissure is at the boundary in the mid-level between the PLVP and PLP. It is contiguous with posterior lateral protocerebrum (PLP), which lies behind it. It houses many optic glomeruli formed by the terminals of neurons projecting from the optic lobe, primarily from the lobula. The boundary with the PLP, except at mid-level, is defined as the boundary between these glomeruli with different origins (lobula or lobula plate).
Identifier: FBbt:00040042
Synonyms: posterior VLP; PVLP
Parent terms: is a synaptic neuropil domain; part of ventrolateral protocerebrum
Child terms with annotated genes: optic glomerulus of the PVLP (1)
